GO term: negative regulation of oxidoreductase activity
Species: Homo sapiens
Database: Gene Ontology annotations
Description: Any process that stops or reduces the rate of oxidoreductase activity, the catalysis of an oxidation-reduction (redox) reaction, a reversible chemical reaction in which the oxidation state of an atom or atoms within a molecule is altered.
Identifier: GO:0051354
Synonyms: down regulation of oxidoreductase activity; down-regulation of oxidoreductase activity; downregulation of oxidoreductase activity; oxidoreductase inhibitor
Parent terms: is a negative regulation of catalytic activity; is a regulation of oxidoreductase activity
Child terms with annotated genes: negative regulation of nitric-oxide synthase activity (2)
Aspect: biological process
Evidence codes: IDA direct assay; IMP mutant phenotype

Genes annotated directly (3):
- MT3 (metallothionein 3): involved in, IDA (has input SNCA) PMID:21320589
- OXA1L (OXA1L mitochondrial inner membrane insertase): involved in, IMP PMID:17936786
- PRDX5 (peroxiredoxin 5): involved in, IDA PMID:15280035

Further genes annotated to more specific terms (2):
GLA NOSIP
